spinal cord association neuron differentiation
Xenopus laevis, Gene Ontology annotations

The process in which neuroepithelial cells in the neural tube acquire specialized structural and/or functional features of association neurons. Association neurons are cells located in the dorsal portion of the spinal cord that integrate sensory input. Differentiation includes the processes involved in commitment of a cell to a specific fate.

Identifier: GO:0021527
Synonyms: spinal cord dorsal interneuron differentiation
Parent terms: is a cell differentiation in spinal cord; is a central nervous system neuron differentiation; part of dorsal spinal cord development
Aspect: biological process
Evidence codes: ISS sequence or structural similarity

Genes annotated directly (1):
- lhx1.L (LIM homeobox 1 L homeolog): acts upstream of or within, ISS
